# inositol monophosphate phosphatase activity

Organism: Mus musculus
Source: Gene Ontology annotations
Aspect: molecular function
Evidence codes: IEA electronic annotation; ISO sequence orthology; ISS sequence or structural similarity

Catalysis of the reaction: myo-inositol phosphate + H2O = myo-inositol + phosphate.

Genes annotated directly (2):
- Impa2 (inositol monophosphatase 2): enables, IEA; ISS; ISO
- Impa1 (inositol (myo)-1(or 4)-monophosphatase 1): enables, IEA; ISS; ISO

Further genes annotated to more specific terms (1):
- Inpp5f (inositol polyphosphate-5-phosphatase F)

Identifier: GO:0052834
Parent terms: is a inositol phosphate phosphatase activity
Child terms with annotated genes: inositol monophosphate 1-phosphatase activity (2); inositol monophosphate 3-phosphatase activity (2); inositol monophosphate 4-phosphatase activity (3)
